microRNA set: positive regulation of granulosa cell proliferation (GO:1904197)
Species: Mus musculus
Database: miEAA, GO Annotations indirect mature

microRNAs (5):
mmu-miR-15a-5p, mmu-miR-370-3p, mmu-miR-99b-5p, mmu-miR-666-3p, mmu-miR-188-5p
